Lymph Node Subcapsular Sinus macrophage - Lymph Node
Homo sapiens, Enrichr library HuBMAP ASCTplusB augmented 2022

Set type: marker genes of a cell type
Resource: https://hubmapconsortium.github.io/ccf-asct-reporter/

Genes (106):
- A2M (alpha-2-macroglobulin)
- ACKR1 (atypical chemokine receptor 1 (Duffy blood group))
- ADORA3 (adenosine A3 receptor)
- ALDH1A1 (aldehyde dehydrogenase 1 family member A1)
- AQP9 (aquaporin 9)
- C1QA (complement C1q A chain)
- C1QB (complement C1q B chain)
- C1QC (complement C1q C chain)
- C1S (complement C1s)
- C3 (complement C3)
- C5AR1 (complement C5a receptor 1)
- CALCRL (calcitonin receptor like receptor)
- CCL14 (C-C motif chemokine ligand 14)
- CCL18 (C-C motif chemokine ligand 18)
- CCL19 (C-C motif chemokine ligand 19)
- CCL2 (C-C motif chemokine ligand 2)
- CCL21 (C-C motif chemokine ligand 21)
- CCL8 (C-C motif chemokine ligand 8)
- CCR1 (C-C motif chemokine receptor 1)
- CD14 (CD14 molecule)
- CD163 (CD163 molecule)
- CD209 (CD209 molecule)
- CD300LF (CD300 molecule like family member f)
- CD33 (CD33 molecule)
- CD34 (CD34 molecule)
- CD36 (CD36 molecule (CD36 blood group))
- CD4 (CD4 molecule)
- CD68 (CD68 molecule)
- CD93 (CD93 molecule)
- CFI (complement factor I)
- CHI3L1 (chitinase 3 like 1)
- CLEC10A (C-type lectin domain containing 10A)
- CMKLR1 (chemerin chemokine-like receptor 1)
- COL1A2 (collagen type I alpha 2 chain)
- CPVL (carboxypeptidase vitellogenic like)
- CSF1R (colony stimulating factor 1 receptor)
- CSF3R (colony stimulating factor 3 receptor)
- CXCL12 (C-X-C motif chemokine ligand 12)
- CXCL2 (C-X-C motif chemokine ligand 2)
- CXCL9 (C-X-C motif chemokine ligand 9)
- DAB2 (DAB adaptor protein 2)
- F13A1 (coagulation factor XIII A chain)
- FBN1 (fibrillin 1)
- FCGR1A (Fc gamma receptor Ia)
- FCGR3A (Fc gamma receptor IIIa)
- FGD2 (FYVE, RhoGEF and PH domain containing 2)
- FGL2 (fibrinogen like 2)
- FOLR2 (folate receptor beta)
- FPR1 (formyl peptide receptor 1)
- FPR3 (formyl peptide receptor 3)
- GGTA1P
- GPNMB (glycoprotein nmb)
- HAVCR2 (hepatitis A virus cellular receptor 2)
- HCK (HCK proto-oncogene, Src family tyrosine kinase)
- HGF (hepatocyte growth factor)
- HK3 (hexokinase 3)
- HLA-DRA (major histocompatibility complex, class II, DR alpha)
- HNMT (histamine N-methyltransferase)
- IDO1 (indoleamine 2,3-dioxygenase 1)
- IGSF6 (immunoglobulin superfamily member 6)
- IL18 (interleukin 18)
- IL33 (interleukin 33)
- IL3RA (interleukin 3 receptor subunit alpha)
- IRAK3 (interleukin 1 receptor associated kinase 3)
- ITGAM (integrin subunit alpha M)
- ITGAX (integrin subunit alpha X)
- LAMP5 (lysosome associated membrane protein 5)
- LILRB2 (leukocyte immunoglobulin like receptor B2)
- LILRB4 (leukocyte immunoglobulin like receptor B4)
- LILRB5 (leukocyte immunoglobulin like receptor B5)
- LYVE1 (lymphatic vessel endothelial hyaluronan receptor 1)
- LYZ (lysozyme)
- MMP9 (matrix metallopeptidase 9)
- MRC1 (mannose receptor C-type 1)
- MS4A4A (membrane spanning 4-domains A4A)
- MS4A6A (membrane spanning 4-domains A6A)
- MSR1 (macrophage scavenger receptor 1)
- NFAM1 (NFAT activating protein with ITAM motif 1)
- NNMT (nicotinamide N-methyltransferase)
- OLFML2B (olfactomedin like 2B)
- PDGFRA (platelet derived growth factor receptor alpha)
- PLA1A (phospholipase A1 member A)
- PTGDS (prostaglandin D2 synthase)
- RAMP3 (receptor activity modifying protein 3)
- S100A8 (S100 calcium binding protein A8)
- SERPINF1 (serpin family F member 1)
- SERPING1 (serpin family G member 1)
- SIGLEC1 (sialic acid binding Ig like lectin 1)
- SIGLEC7 (sialic acid binding Ig like lectin 7)
- SIGLEC9 (sialic acid binding Ig like lectin 9)
- SLAMF8 (SLAM family member 8)
- SLC7A7 (solute carrier family 7 member 7)
- SLCO2B1 (solute carrier organic anion transporter family member 2B1)
- SOX17 (SRY-box transcription factor 17)
- SPI1 (Spi-1 proto-oncogene)
- STAB1 (stabilin 1)
- TGFBI (transforming growth factor beta induced)
- TIE1 (tyrosine kinase with immunoglobulin like and EGF like domains 1)
- TLR8 (toll like receptor 8)
- TMEM119 (transmembrane protein 119)
- TMEM176A (transmembrane protein 176A)
- TMEM176B (transmembrane protein 176B)
- VCAM1 (vascular cell adhesion molecule 1)
- VCAN (versican)
- VSIG4 (V-set and immunoglobulin domain containing 4)
- ZNF366 (zinc finger protein 366)
